TIGD3 (tigger transposable element derived 3)
Homo sapiens, ChEA3 tissue library, skin

Content: genes co-expressed with the factor in samples of this tissue

Co-expressed genes (300):
SPANXD, CH17-223I5.7, RP5-966M1.5, MBOAT4, KRT8P23, CTD-2353N24.1, EDC4, CTF2P, PTTG1P1, RP3-522D1.2, POLD1, PRPF19, GPR62, CDH24, PPP5C, PAQR4, U2AF2, RECQL4, SF3A2, MCM2, RP11-956A19.1, TOMM40, KLC2, SSRP1, PARD6A,
CFL1, THOP1, KHSRP, NDOR1, CHTF18, SMARCB1, SPINDOC, LLGL1, PITPNM1, RP11-694I15.7, C1QL4, SENP3, SNRPB, C1QL1, RP11-365D23.4, LMNB2, MYBL2, MTND4P11, UBE2S, TRIM28, HIRA, ANKRD26P4, NRGN, RP11-162G10.1, PTBP1,
DCAF15, ZMYND19, VWA5B2, CDCA5, LIG1, H2AX, CCDC86, RALY, UBE2M, PSMD3, ZNF367, ZNF653, DYNC2I2, PRRC2A, STRN4, CACNG6, CPSF7, EIF5A, STIP1, KIFC1, GANAB, PRMT1, CADM4, MCM5, SEMA4G,
HDGF, CALM3, MAZ, PES1, HNRNPAB, BAG6, TRAF4, TEAD4, SGTA, SF3B2, ADRM1, CHERP, E2F1, SF1, H1-10, ATXN2L, WDR6, NEURL4, DHX34, MTA2, PKN3, FEN1, CDK16, RP13-210D15.4, RPL31P15,
FKBP4, SNRPA, SRRT, SF3A1, TELO2, WDR5, RCC1, CDT1, SART1, DGCR2, SAMD1, NDUFB1P2, MDK, SF3B4, ZBTB12, GTF2H4, H1-0, APH1A, PPM1G, RCC1L, ZDHHC18, RP13-33H18.1, PRKCSH, AC008173.1, BCL2L12,
AAMP, GSK3A, INO80E, CD2BP2, CIZ1, MEN1, PKMYT1, CNOT3, LMNB1, CCHCR1, ALYREF, NELFB, GDI1, TACC3, RNF167, FBXL19, MTA1, SMARCD1, RNF40, NUP188, DHRS13, AMH, RP11-265D19.6, GFER, CCDC116,
MLLT10P1, RBM10, TBL3, OLFM5P, RANGAP1, ILF3, DAZAP1, ASF1B, GNAS, TUFM, RBM42, E2F4, LRWD1, WDR18, RAVER1, PTMS, LSM14B, RP11-84C10.1, CTXN1, TCOF1, TEDC2, EMD, ZC3H18, ABHD16B, RBM38,
ATAD3A, PELP1, POLDIP2, MED25, ZNF205, KCNH3, TIMELESS, DOHH, DDX54, PFN1, TSGA10, PRAMEF17, TRAP1, TRABD, CEP131, INPPL1, MCM7, CLPTM1L, PPP6R1, THEM6, C1QBP, TMEM198, CDK4, BAHD1, MED24,
RPS2, LRRC45, FOXP4, MCM4, MRPS34, LRRC73, HSPBP1, MRPL37, TUBB4B, RPA1, DVL2, GALR2, KLHDC3, FANCG, PTOV1, MRPL4, KCTD5, RAC3, RNF224, GPS1, CHTF8, PTGES2, DTX3, TAF6L, SMIM45,
AC127070.1, QSOX2, MAF1, SRSF9, TPRN, UCK1, INPP5J, PPP4C, SNRNP200, MRPL12, VARS2, TROAP, CARM1, TMUB1, MDC1, USP11, TONSL, ADIPOR2, UTP25, RCE1, FAM209B, SLC25A10, AHSA1, YBX1, RHOT2,
CTD-2318O12.1, SETD1A, SYMPK, ZNF787, PPP1R16A, OGFR, BSG, RBBP4P2, CTDNEP1, TCF3, PRKACA, FAM171A2, GPRIN1, SZRD1, SCAF1, UBA1, DHX37, RAB1B, PLCB3, PRR22, FPGS, METAP1D, EWSR1, CDC34, NECTIN2,
RELL2, GNG13, PPP1CA, RHBDL3, FOXM1, SPATA25, KCTD17, DUSP9, HCG4P3, NOC4L, ACD, CHRM4, MBD3, CTB-50L17.10, POLE, RABL6, XRCC3, MLF2, ALPG, RAB5C, IRAK1, ZNF705EP, FGF17, STX5, SLC25A22
